# B cell proliferation involved in immune response

Organism: Mus musculus
Source: Gene Ontology annotations
Aspect: biological process
Evidence codes: IBA biological aspect of ancestor; IEA electronic annotation; IGI genetic interaction; IMP mutant phenotype; ISO sequence orthology; ISS sequence or structural similarity

The expansion of a B cell population by cell division following B cell activation during an immune response.

Genes annotated directly (6):
- Abl1 (Abl proto-oncogene 1, non-receptor tyrosine kinase): acts upstream of or within, IMP (occurs in spleen) PMID:11120811; IGI with Il7 (occurs in bone marrow) PMID:7671324; IMP (occurs in B cell; occurs in spleen) PMID:8806812
- Cd180 (CD180 antigen): acts upstream of or within, IMP PMID:10880523 | involved in, IBA
- Cd19 (CD19 antigen): involved in, IEA; ISS; ISO
- Gapt (Grb2-binding adaptor, transmembrane): acts upstream of or within, IMP PMID:18559951 | involved in, IBA
- Plcl2 (phospholipase C-like 2): acts upstream of or within, IMP PMID:14517301
- Tlr4 (toll-like receptor 4): acts upstream of or within, IMP PMID:10880523

Identifier: GO:0002322
Parent terms: is a B cell activation involved in immune response; is a B cell proliferation
